positive regulation of protein serine/threonine kinase activity
Homo sapiens, miEAA, miRPathDB GO Biological process mature

microRNAs (63):
hsa-let-7g-3p, hsa-miR-203a-3p, hsa-miR-206, hsa-miR-21-5p, hsa-miR-181b-5p, hsa-miR-708-5p, hsa-miR-503-5p, hsa-miR-34a-5p, hsa-miR-1255b-5p, hsa-miR-200c-3p, hsa-miR-196b-5p, hsa-miR-140-5p, hsa-miR-199a-5p, hsa-miR-130a-3p, hsa-miR-15b-5p, hsa-miR-19a-3p, hsa-miR-424-5p, hsa-miR-9-3p, hsa-miR-410-3p, hsa-miR-892b, hsa-miR-128-3p, hsa-miR-101-3p, hsa-miR-200b-3p, hsa-miR-29b-3p, hsa-miR-451a,
hsa-let-7c-5p, hsa-miR-487b-3p, hsa-miR-9-5p, hsa-miR-125b-5p, hsa-miR-27a-3p, hsa-miR-29a-3p, hsa-miR-214-3p, hsa-miR-185-5p, hsa-miR-574-3p, hsa-miR-493-3p, hsa-miR-27b-3p, hsa-miR-3191-5p, hsa-miR-146a-5p, hsa-miR-494-3p, hsa-miR-132-3p, hsa-miR-138-5p, hsa-miR-26a-5p, hsa-miR-7-1-3p, hsa-miR-198, hsa-miR-199a-3p, hsa-miR-125a-5p, hsa-miR-497-5p, hsa-miR-205-5p, hsa-let-7b-5p, hsa-miR-145-5p,
hsa-miR-195-5p, hsa-miR-1255a, hsa-let-7c-3p, hsa-miR-429, hsa-miR-126-3p, hsa-miR-24-3p, hsa-miR-133b, hsa-miR-181a-5p, hsa-let-7a-2-3p, hsa-miR-96-5p, hsa-miR-152-3p, hsa-miR-320c, hsa-let-7a-5p
